# L-Histidine

Organism: Homo sapiens
Source: Harmonizome dataset HMDB Metabolites of Enzymes
Set type: metabolite
Association: protein-metabolite associations by manual literature curation
Measurement: association by literature curation

The L-enantiomer of the amino acid histidine. (Chemical Entities of Biological Interest Ontology, CHEBI_15971)

Genes (14):
BUD23, CARNS1, CNDP1, DDC, HAL, HARS1, HARS2, HDC, HEMK1, METTL2B, METTL6, PRMT3, SLC16A10, SLC38A3

Link: http://www.hmdb.ca/metabolites/HMDB00177
